# a-ARP5 (ACTR5)

Organism: Homo sapiens
Source: Harmonizome dataset NURSA Protein Complexes
Set type: protein complex
Association: protein-protein complex associations by identification of protein in complex recovered using IP-MS
Measurement: protein complex by immuno-precipitation followed by mass spectrometry

Genes (56):
- ACTB (actin beta)
- ACTL6A (actin like 6A)
- ACTR5 (actin related protein 5)
- ACTR8 (actin related protein 8)
- ARHGEF7 (Rho guanine nucleotide exchange factor 7)
- CKAP5 (cytoskeleton associated protein 5)
- DIABLO (diablo IAP-binding mitochondrial protein)
- DMAP1 (DNA methyltransferase 1 associated protein 1)
- DSP (desmoplakin)
- DYNC1H1 (dynein cytoplasmic 1 heavy chain 1)
- EEF1A2 (eukaryotic translation elongation factor 1 alpha 2)
- EXOSC9 (exosome component 9)
- FLNA (filamin A)
- GATAD2B (GATA zinc finger domain containing 2B)
- GIT1 (GIT ArfGAP 1)
- H1-2 (H1.2 linker histone, cluster member)
- H2BC6 (H2B clustered histone 6)
- HSP90AA1 (heat shock protein 90 alpha family class A member 1)
- HSP90AB1 (heat shock protein 90 alpha family class B member 1)
- HSPA1B (heat shock protein family A (Hsp70) member 1B)
- HSPA5 (heat shock protein family A (Hsp70) member 5)
- HSPA8 (heat shock protein family A (Hsp70) member 8)
- HSPA9 (heat shock protein family A (Hsp70) member 9)
- INO80 (INO80 complex ATPase subunit)
- INO80B (INO80 complex subunit B)
- INO80C (INO80 complex subunit C)
- INO80D (INO80 complex subunit D)
- INO80E (INO80 complex subunit E)
- LMNA (lamin A/C)
- MCRS1 (microspherule protein 1)
- NFRKB (nuclear factor related to kappaB binding protein)
- NUMA1 (nuclear mitotic apparatus protein 1)
- PAK2 (p21 (RAC1) activated kinase 2)
- PCBP1 (poly(rC) binding protein 1)
- PCBP2 (poly(rC) binding protein 2)
- RACGAP1 (Rac GTPase activating protein 1)
- RIF1 (replication timing regulatory factor 1)
- RPL11 (ribosomal protein L11)
- RPL24 (ribosomal protein L24)
- RPLP2 (ribosomal protein lateral stalk subunit P2)
- RUVBL1 (RuvB like AAA ATPase 1)
- RUVBL2 (RuvB like AAA ATPase 2)
- SLTM (SAFB like transcription modulator)
- SMARCC1 (SWI/SNF related BAF chromatin remodeling complex subunit C1)
- SPTB (spectrin beta, erythrocytic)
- SQSTM1 (sequestosome 1)
- TARDBP (TAR DNA binding protein)
- TFPT (TCF3 fusion partner)
- TOP2A (DNA topoisomerase II alpha)
- TUBB (tubulin beta class I)
- TUBB2A (tubulin beta 2A class IIa)
- TUBB3 (tubulin beta 3 class III)
- TUBB4B (tubulin beta 4B class IVb)
- UCHL5 (ubiquitin C-terminal hydrolase L5)
- WIZ (WIZ zinc finger)
- ZFP91 (ZFP91 zinc finger protein, atypical E3 ubiquitin ligase)
